Organism: Mus musculus
Source: TFLink, small- and large-scale evidence

Targets (1):
- Egr1 (early growth response 1)

Transcription factor: Mapk14 (mitogen-activated protein kinase 14)
